Relations of Homo sapiens ARHGEF37 in MSigDB transcription factor motif sets, through Pathway Commons

ARHGEF37 has its expression controlled by ESR1; GATA1; HNF4A; MEF2A; TP53.